GO term: chemokine activity
Species: Canis lupus familiaris
Database: Gene Ontology annotations
Description: The function of a family of small chemotactic cytokines; their name is derived from their ability to induce directed chemotaxis in nearby responsive cells. All chemokines possess a number of conserved cysteine residues involved in intramolecular disulfide bond formation. Some chemokines are considered pro-inflammatory and can be induced during an immune response to recruit cells of the immune system to a site of infection, while others are considered homeostatic and are involved in controlling the migration of cells during normal processes of tissue maintenance or development. Chemokines are found in all vertebrates, some viruses and some bacteria.
Identifier: GO:0008009
Parent terms: is a cytokine activity; is a chemokine receptor binding
Aspect: molecular function
Evidence codes: IBA biological aspect of ancestor; IEA electronic annotation; ISS sequence or structural similarity

Genes annotated directly (4):
- CCL3 (chemokine (C-C motif) ligand 3): enables, IEA; IBA; ISS
- CKLF (chemokine like factor): enables, IBA; IEA
- CMTM1 (CKLF like MARVEL transmembrane domain containing 1): enables, IBA
- CXCL10 (C-X-C motif chemokine ligand 10): enables, IEA; ISS; IBA

Genes annotated directly: enables, IEA (14):
- A0A8I3MUT0
- CCL1 (C-C motif chemokine ligand 1)
- CCL13 (chemokine (C-C motif) ligand 13)
- CCL14 (C-C motif chemokine ligand 14)
- CCL16 (C-C motif chemokine ligand 16)
- CCL17 (C-C motif chemokine ligand 17)
- CCL20 (C-C motif chemokine ligand 20)
- CCL21 (C-C motif chemokine ligand 21)
- CX3CL1 (C-X3-C motif chemokine ligand 1)
- CXCL11 (C-X-C motif chemokine ligand 11)
- CXCL12 (C-X-C motif chemokine ligand 12)
- CXCL14 (C-X-C motif chemokine ligand 14)
- CXCL17 (C-X-C motif chemokine ligand 17)
- GPR15LG (G protein-coupled receptor 15 ligand)

Genes annotated directly: enables, IEA; IBA (18):
- CCL28 (C-C motif chemokine ligand 28)
- PPBP (pro-platelet basic protein (chemokine (C-X-C motif) ligand 7))
- CCL26 (C-C motif chemokine ligand 26)
- CCL25 (C-C motif chemokine ligand 25)
- CCL7 (C-C motif chemokine ligand 7)
- CCL22 (C-C motif chemokine ligand 22)
- CXCL8 (C-X-C motif chemokine ligand 8)
- CCL5 (C-C motif chemokine ligand 5)
- LOC480601 (regakine-1-like)
- CCL24 (C-C motif chemokine ligand 24)
- CXCL13 (C-X-C motif chemokine ligand 13)
- CCL2 (C-C motif chemokine ligand 2)
- CCL4 (chemokine (C-C motif) ligand 4)
- CCL19 (C-C motif chemokine ligand 19)
- CCL23 (chemokine (C-C motif) ligand 23)
- CXCL16 (C-X-C motif chemokine ligand 16)
- LOC106557449 (alveolar macrophage chemotactic factor-like)
- CCL8 (C-C motif chemokine ligand 8)
